# cortical microtubule plus-end

Organism: Homo sapiens
Source: Gene Ontology annotations
Aspect: cellular component
Evidence codes: IDA direct assay

The plus-end of a cortical microtubule.

Genes annotated directly (2):
- CLASP2 (cytoplasmic linker associated protein 2): located in, IDA PMID:24520051
- PDE4DIP (phosphodiesterase 4D interacting protein): colocalizes with, IDA PMID:29162697

Identifier: GO:1903754
Synonyms: cortical microtubule plus end
Parent terms: is a cytoplasmic microtubule plus-end; part of cortical microtubule
